positive regulation of forward locomotion
Caenorhabditis elegans, Gene Ontology annotations

Any process that activates or increases the frequency, rate or extent of forward locomotion.

Identifier: GO:1905850
Synonyms: up regulation of forward locomotion; up-regulation of forward locomotion; upregulation of forward locomotion
Parent terms: is a positive regulation of locomotion; is a regulation of forward locomotion
Regulates: positively regulates forward locomotion
Aspect: biological process
Evidence codes: IGI genetic interaction; IMP mutant phenotype

Genes annotated directly (2):
- egl-3 (Neuroendocrine convertase 2): involved in, IGI with glr-1 (happens during response to mechanical stimulus) PMID:11717360; IMP (happens during response to mechanical stimulus) PMID:11717360
- glr-1 (Glutamate receptor 1): involved in, IGI with egl-3 (happens during response to mechanical stimulus) PMID:11717360
